Disease: Periprocedural myocardial infarction
Species: Homo sapiens
Database: DisGeNET, all sources
UMLS: C4324584
Class: Disease or Syndrome

Score below 0.1, mostly text-mined (6):
SERPINA5, CYP2C19, GCG, MTHFR, HPSE, P2RY12
